Gene list: FADS3
Species: Homo sapiens
Database: Enrichr library BioPlex 2017
Set type: proteins that physically interact with the named protein or belong to its complex
Resource: http://bioplex.hms.harvard.edu/

Genes (17):
ALG14, CBARP, DHX16, ERICH5, FAM241B, FNDC3A, IKBIP, LRRC8A, MFAP3, NAGPA, NEMF, NPLOC4, TMEM186, UBB, UPF3B, YTHDF1, ZGPAT
